# T Cytotoxic Cells

Organism: Homo sapiens
Source: Enrichr library PanglaoDB Augmented 2021
Set type: marker genes of a cell type
Resource: https://panglaodb.se/

Genes (102):
- CD8A (CD8 subunit alpha)
- PTPRCAP (protein tyrosine phosphatase receptor type C associated protein)
- CD28 (CD28 molecule)
- CD3D (CD3 delta subunit of T-cell receptor complex)
- GZMH (granzyme H)
- NCR3 (natural cytotoxicity triggering receptor 3)
- TRBC1 (T cell receptor beta constant 1)
- TRAV8-2 (T cell receptor alpha variable 8-2)
- TRBV2 (T cell receptor beta variable 2)
- CD247 (CD247 molecule)
- PYHIN1 (pyrin and HIN domain family member 1)
- SLAMF6 (SLAM family member 6)
- GPR171 (G protein-coupled receptor 171)
- TIGIT (T cell immunoreceptor with Ig and ITIM domains)
- THEMIS (thymocyte selection associated)
- GZMA (granzyme A)
- FASLG (Fas ligand)
- JAML (junction adhesion molecule like)
- GPR174 (G protein-coupled receptor 174)
- TRBV6-5 (T cell receptor beta variable 6-5)
- RASAL3 (RAS protein activator like 3)
- IL2RG (interleukin 2 receptor subunit gamma)
- TRAV9-2 (T cell receptor alpha variable 9-2)
- TRAV8-6 (T cell receptor alpha variable 8-6)
- TRBV20-1 (T cell receptor beta variable 20-1)
- NKG7 (natural killer cell granule protein 7)
- BIN2 (bridging integrator 2)
- CXCR3 (C-X-C motif chemokine receptor 3)
- TRAV4 (T cell receptor alpha variable 4)
- TRBV7-9 (T cell receptor beta variable 7-9)
- ICOS (inducible T cell costimulator)
- TRBV29-1 (T cell receptor beta variable 29-1)
- CD48 (CD48 molecule)
- IL2RB (interleukin 2 receptor subunit beta)
- ITGAL (integrin subunit alpha L)
- TRBV7-2 (T cell receptor beta variable 7-2)
- TRAV14DV4 (T cell receptor alpha variable 14/delta variable 4)
- CST7 (cystatin F)
- TRAC (T cell receptor alpha constant)
- TBC1D10C (TBC1 domain family member 10C)
- S1PR4 (sphingosine-1-phosphate receptor 4)
- TRAV13-1 (T cell receptor alpha variable 13-1)
- UBASH3A (ubiquitin associated and SH3 domain containing A)
- GRAP2 (GRB2 related adaptor protein 2)
- TRAV12-3 (T cell receptor alpha variable 12-3)
- SELL (selectin L)
- SLAMF1 (signaling lymphocytic activation molecule family member 1)
- GZMK (granzyme K)
- GBP5 (guanylate binding protein 5)
- TRBV5-4 (T cell receptor beta variable 5-4)
- GNLY (granulysin)
- TRDC (T cell receptor delta constant)
- TRAV12-1 (T cell receptor alpha variable 12-1)
- SIT1 (signaling threshold regulating transmembrane adaptor 1)
- PTPRC (protein tyrosine phosphatase receptor type C)
- CD69 (CD69 molecule)
- P2RY10 (P2Y receptor family member 10)
- TRAV21 (T cell receptor alpha variable 21)
- GZMM (granzyme M)
- GIMAP7 (GTPase, IMAP family member 7)
- ZNF831 (zinc finger protein 831)
- DOK2 (docking protein 2)
- SASH3 (SAM and SH3 domain containing 3)
- LCK (LCK proto-oncogene, Src family tyrosine kinase)
- TRAV19 (T cell receptor alpha variable 19)
- LTB (lymphotoxin beta)
- CD40LG (CD40 ligand)
- TRBV5-1 (T cell receptor beta variable 5-1)
- TRBV3-1 (T cell receptor beta variable 3-1)
- CD3E (CD3 epsilon subunit of T-cell receptor complex)
- KLRB1 (killer cell lectin like receptor B1)
- ZAP70 (zeta chain of T cell receptor associated protein kinase 70)
- TRBV9 (T cell receptor beta variable 9)
- CD2 (CD2 molecule)
- CD3G (CD3 gamma subunit of T-cell receptor complex)
- TRAV17 (T cell receptor alpha variable 17)
- CD6 (CD6 molecule)
- SH2D1A (SH2 domain containing 1A)
- GIMAP5 (GTPase, IMAP family member 5)
- CD8B (CD8 subunit beta)
- PRF1 (perforin 1)
- TBX21 (T-box transcription factor 21)
- GZMB (granzyme B)
- ITK (IL2 inducible T cell kinase)
- TRAF3IP3 (TRAF3 interacting protein 3)
- IL18RAP (interleukin 18 receptor accessory protein)
- TRAT1 (T cell receptor associated transmembrane adaptor 1)
- SIRPG (signal regulatory protein gamma)
- TRBC2 (T cell receptor beta constant 2)
- TRGV10 (T cell receptor gamma variable 10 (non-functional))
- TRBV27 (T cell receptor beta variable 27)
- TRAV12-2 (T cell receptor alpha variable 12-2)
- TAGAP (T cell activation RhoGTPase activating protein)
- CD52 (CD52 molecule)
- CTSW (cathepsin W)
- CD27 (CD27 molecule)
- TNFSF8 (TNF superfamily member 8)
- CTLA4 (cytotoxic T-lymphocyte associated protein 4)
- CD5 (CD5 molecule)
- CYTIP (cytohesin 1 interacting protein)
- TRBV19 (T cell receptor beta variable 19)
- CD96 (CD96 molecule)
